Organism: Mus musculus
Source: Enrichr library CellMarker 2024
Set type: marker genes of a cell type
Resource: http://bio-bigdata.hrbmu.edu.cn/CellMarker/

Genes (284):
Acly, Tspan1, Tm4sf5, Atp5f1c, Mttp, Bpnt1, Ptma, Rpl9, Rps26, Papss2, Xbp1, Snx5, Lgals4, Ccna2, Asns, Klf9, Rpl29, Tkfc, Nfia, Gna11, Dolpp1, Rps10, Creb3l1, Oaz1, Spink4,
ZNF23, Cog6, Pds5a, Selenof, Rps8, Gcnt3, Gpx2, Ccl25, Alpi, Mvd, Hnrnpc, Gstm3, Rps4x, Fam3d, Ldha, Acy3, Rpl22, Rps14, Mrps12, Cbr1, Fxyd3, Rps24, Cc2d1b, Rps3, Rpl12,
Stard10, Rps15a, Mgam, Rpl15, Gmds, Rps2, Rpsa, Cog3, Zc3h12a, Rnf225, Rpl10, Muc13, Rcan3, Spink1, Rpl4, Epb41l2, Tbc1d8, Igdcc4, Macroh2a1, Tmed9, Bsg, Lpin1, Dync2i1, Gpx4, Ccnd1,
Rplp1, Ndrg1, Ssr4, Ssr2, Krt7, Rpl11, Sirt2, Rps13, Reep5, Slc12a8, Hadha, Pank2, Tceal9, Khk, Zg16, Pigr, Far1, Selenom, Rpl36, Slc39a7, Actn1, Nat10, Prdm15, Actb, Bace2,
Ergic1, Clca1, Aldh4a1, Rpl13a, Wars1, Rpl32, Syngr2, Krt18, Rap1gap, Rps27a, Msrb1, S100g, Prap1, Btbd8, Rpl3, Polr2k, Rps28, Rps6, Aldob, Aldh1a1, Rps21, Snrpg, Cmpk1, Cd24a, Rpl14,
Cd55, Apoa4, Myl6b, Ern2, Klk1, Ucp2, Fdft1, Fabp2, Ppp1r14b, Gfus, Khsrp, Atp1a1, Csrp2, Tspo, Sec61b, Guca2a, Aldoa, Apoc3, Atp5mc3, Maged2, Lman2, Rps16, Fbxo3, Acsl5, Rpl21,
Cdhr5, Trim33, Rplp0, Tmem141, Rps7, Reg4, Tm4sf20, Rpl17, Clpb, Ccnd2, Apoc2, Tspan8, Cib2, Dgat1, Apoa1, Rpl37a, Mettl4, Tpd52, Mgst1, Mvb12a, Sh3pxd2a, Eef1b2, Herpud1, Rpl18, Dhrs1,
Pdlim1, Rps17, Gpd1, Asph, MT2A, Psap, Hid1, Rpl18a, Map4k4, Txndc5, Galnt12, Itln1, Spdef, Rpl35a, Tmed5, Rps18, Rnasek, S100a11, Clcn7, Pkm, Rpl31, Rps9, Rps29, Fth1, Muc2,
Rpl23a, Fcgbp, Crip1, Tmsb4x, Manf, Gsta4, Rpl23, Rpl7, Tnfaip8, Cyb5rl, Fbxo36, Pdia3, Rep15, Sec11c, Dnajc10, Cyb5a, Ung, Eef1a1, Tpsg1, Rpl13, Gpx1, Rps19, Sf3b6, Rack1, Rps25,
Lgals2, Erln, Aldh3b2, Rpl28, Arhgef10l, Mmp15, Rpl10a, Rpl38, Selenop, Pcid2, Rps5, Chgb, Gsto1, Rps20, Gstm1, Rpn2, Sec61g, Guca2b, Stc2, Prkci, Agr2, Nek6, Mlxipl, Zc3h4, Snx15,
Phf6, Ano7, Pdia6, Fabp1, Creb3l4, Tff3, Eny2, Rpl39, Fam107b, B3galnt2, Gapdh, Ang, Eif2ak3, Oat, Sdf2l1, Pdgfb, Rpl36al, Slc5a1, Slc25a4, Dmwd, Gsta1, Ffar2, Cyb5r3, Tmsb10, Rab3d,
Prxl2a, Krt8, Rpl27a, Rpl41, Atp5po, Pigq, ADH1A, Ndufv3, Rpl6

Gene list: Goblet Cell Intestinal Crypt Mouse
